# autosomal dominant intellectual developmental disorder 11

Organism: Danio rerio
Source: Alliance of Genome Resources disease annotations
Evidence codes: IEA electronic annotation

An autosomal dominant intellectual developmental disorder that has material basis in an autosomal dominant mutation of the EPB41L1 gene on chromosome 20q11.23.

Associated genes (1):
- si:dkey-178k16.1 (si:dkey-178k16.1): implicated via orthology, IEA based on EPB41L1 (Hsa)

Identifier: DOID:0070041
Synonyms: autosomal dominant mental retardation 11; autosomal dominant non-syndromic intellectual disability 11; chromosome 20q11-q12 deletion syndrome; EPB41L1-RELATED CONDITION; INTELLECTUAL DISABILITY, AUTOSOMAL DOMINANT 11; MRD11
Parent terms: is a autosomal dominant intellectual developmental disorder
